Organism: Homo sapiens
Source: Gene Ontology annotations
Aspect: biological process
Evidence codes: IDA direct assay; IEA electronic annotation; IMP mutant phenotype; ISS sequence or structural similarity; NAS non-traceable author statement

Genes annotated directly (5):
- PER1 (period circadian regulator 1): involved in, ISS
- PHLPP1 (PH domain and leucine rich repeat protein phosphatase 1): involved in, IDA PMID:17386267
- DAB2IP (DAB2 interacting protein): involved in, ISS; IEA
- AGER (advanced glycosylation end-product specific receptor): involved in, ISS (occurs in entorhinal cortex; regulates long-term synaptic potentiation; occurs in cerebral cortex neuron; part of cellular response to amyloid-beta); IEA
- ULK4 (unc-51 like kinase 4): acts upstream of or within, IMP PMID:24284070

Shown not to apply (1):
- LGALS9 (galectin 9): involved in, IMP PMID:24465902

Complexes and other annotated entities (1):
- Amyloid-beta protein 42 oligomeric complex: involved in, NAS (occurs in entorhinal cortex; regulates long-term synaptic potentiation; occurs in cerebral cortex neuron) PMID:18367618

Further genes annotated to more specific terms (35):
- BMP2 (bone morphogenetic protein 2)
- BMP4 (bone morphogenetic protein 4)
- CYLD (CYLD lysine 63 deubiquitinase)
- DLG1 (discs large MAGUK scaffold protein 1)
- DSC2 (desmocollin 2)
- DSG3 (desmoglein 3)
- DUSP1 (dual specificity phosphatase 1)
- DUSP10 (dual specificity phosphatase 10)
- EZR (ezrin)
- GADD45A (growth arrest and DNA damage inducible alpha)
- GADD45B (growth arrest and DNA damage inducible beta)
- GADD45G (growth arrest and DNA damage inducible gamma)
- GDF6 (growth differentiation factor 6)
- HAND2 (heart and neural crest derivatives expressed 2)
- IL1B (interleukin 1 beta)
- LEP (leptin)
- MAP3K4 (mitogen-activated protein kinase kinase kinase 4)
- MFHAS1 (multifunctional ROCO family signaling regulator 1)
- MINK1 (misshapen like kinase 1)
- MIR181A2 (microRNA 181a-2)
- MIR181B1 (microRNA 181b-1)
- MIR181D (microRNA 181d)
- MIR20A (microRNA 20a)
- OPRK1 (opioid receptor kappa 1)
- PJA2 (praja ring finger ubiquitin ligase 2)
- PRMT1 (protein arginine methyltransferase 1)
- PTPN22 (protein tyrosine phosphatase non-receptor type 22)
- RELL1 (RELT like 1)
- RELL2 (RELT like 2)
- SASH1 (SAM and SH3 domain containing 1)
- SPHK1 (sphingosine kinase 1)
- SPI1 (Spi-1 proto-oncogene)
- STK39 (serine/threonine kinase 39)
- TREM2 (triggering receptor expressed on myeloid cells 2)
- ZC3H12A (zinc finger CCCH-type containing 12A)

GO term: regulation of p38MAPK cascade
Any process that modulates the frequency, rate or extent of p38MAPK cascade.
Identifier: GO:1900744
Synonyms: regulation of p38 cascade; regulation of p38 MAPK cascade
Parent terms: is a regulation of MAPK cascade
Regulates: regulates p38MAPK cascade
Child terms with annotated genes: positive regulation of p38MAPK cascade (27); negative regulation of p38MAPK cascade (9)
